Bluetongue virus (serotype 1 / isolate South Africa): curated Gene Ontology annotations
Source: UniProt-GOA
Evidence codes: ISS sequence or structural similarity

ATP hydrolysis activity (molecular function, GO:0016887)
- Segment-9 (Helicase VP6-A): enables, ISS

host cell Golgi apparatus (cellular component, GO:0044177)
- Segment-10 (Non-structural protein P8): located in, ISS

host cell plasma membrane (cellular component, GO:0020002)
- Segment-10: located in, ISS
